Organism: Schizosaccharomyces pombe
Source: PomBase single-locus phenotype annotations

Genes whose perturbation gives this phenotype (13):
- alp6 (gamma tubulin complex GCP3 subunit Alp6): alp6-N(1-581) (partial_amino_acid_deletion, Overexpression, microscopy) PMID:16611237; alp6+ (wild_type, Overexpression, microscopy) PMID:16611237
- alp1 (tubulin-specific chaperone cofactor D Alp1): alp1-1315 (unknown, Not assayed or wild type, microscopy) PMID:9450991; alp1-1315 (unknown, Not assayed or wild type, microscopy) PMID:9658169
- alp16 (gamma tubulin complex GCP6 subunit Alp16): alp16+ (wild_type, Overexpression, microscopy) PMID:12134075
- csc1 (FHA domain-containing protein): csc1delta (deletion, microscopy) PMID:22682253
- erh1 (protein erh1): erh1delta (deletion, microscopy) PMID:23145069
- tea4 (tip elongation aberrant protein Tea4): tea4delta (deletion, microscopy) PMID:15809031
- tbc1 (tubulin specific chaperone cofactor C Tbc1): tbc1-11 (amino_acid_mutation, Not assayed or wild type, microscopy) PMID:23576550
- for3 (formin For3): for3delta (deletion, cell growth assay) PMID:11696322
- alp41 (GTP-binding protein involved in beta-tubulin folding Alp41): alp41-5 (amino_acid_mutation, Not assayed or wild type, microscopy) PMID:23576550
- csc3 (WD repeat-containing protein): csc3delta (deletion, microscopy) PMID:22682253
- atb2 (tubulin alpha 2): ban5-3 (unknown, Not assayed or wild type, microscopy) PMID:8522609
- csc2 (FAR complex subunit Csc2): csc2delta (deletion, microscopy) PMID:22682253
- alp4 (gamma tubulin complex GCP2 subunit Alp4): alp4+ (wild_type, Overexpression, microscopy) PMID:16611237; alp4-C(566-784) (partial_amino_acid_deletion, Overexpression, microscopy) PMID:16611237; alp4-N(1-566) (partial_amino_acid_deletion, Overexpression, microscopy) PMID:16611237

Further genes annotated to more specific terms (110):
- hos2 (class 1 histone deacetylase Hos2)
- mgr2 (protein Mgr2)
- cwf11 (protein Cwf11)
- swc2 (Swr1 complex histone chaperone module subunit Swc2)
- rps1002 (40S ribosomal protein eS10)
- par1 (serine/threonine protein phosphatase PP2A regulatory subunit B-56 Par1)
- alm1 (nucleoporin Alm1)
- int6 (translation initiation factor)
- med8 (RNA polymerase II mediator complex subunit Med8)
- med18 (mediator complex subunit Med18)
- ani1 (FKBP-type peptidyl-prolyl cis-trans isomerase)
- arp6 (Swr1 actin-like protein Arp6)
- alp31 (tubulin-specific chaperone cofactor A Alp31)
- pch1 (P-TEFB-associated cyclin T Pch1)
- dss1 (proteasome regulatory particle lid subunit Dss1)
- rtp1 (RNA polymerase II nuclear import protein Rtp1)
- med11 (mediator complex subunit Med11)
- mas5 (DNAJ domain-containing protein Mas5)
- iec1 (Ino80 complex subunit Iec1)
- pom1 (DYRK family cell polarity protein kinase Pom1)
- mzt1 (putative mitotic spindle organizing protein Mzt1)
- tef102 (translation elongation factor EF-1 alpha Ef1a-b)
- med6 (mediator complex subunit Med6)
- sua5 (SUA5/yciO/yrdC family protein Sua5)
- mal3 (microtubule-binding protein Mal3)
- nop52 (Nop52 family nucleolar protein)
- rng10 (protein Rng10)
- qtr2 (queuine tRNA-ribosyltransferase accessory subunit Qtrtd1/Qtr2)
- ifh1 (TOR signaling pathway transcriptional corepressor Ifh1)
- rga1 (Rho-type GTPase-activating protein Rga1)
- mod5 (Tea1-anchoring protein Mod5)
- swr1 (Swr1 complex histone chaperone module subunit, SNF2 family ATP-dependent chromatin remodeller Swr1)
- mtr10 (karyopherin Mtr10)
- sdo1 (SBDS family ribosome maturation protein Sdo1)
- ddr48 (protein Ddr48)
- alp13 (Clr6 histone deacetylase complex, chromodomain subunit Alp13/Eaf3)
- rhp6 (ubiquitin-conjugating enzyme E2 2)
- mlo3 (RNA-binding protein Mlo3)
- gfh1 (gamma tubulin complex GCP4 subunit Gfh1)
- snd2 (ENV10 family protein)
- lsd2 (histone demethylase SWIRM2)
- smn1 (SMN complex subunit Smn1/Gem1)
- mms19 (TFIIH regulator Mms19)
- nup45 (FG-nucleoporin Nup45)
- kgd1 (alpha-ketoglutarate dehydrogenase)
- trm140 (tRNA (cytosine) methyltransferase)
- lsm1 (mRNA-decapping complex subunit Lsm1)
- spt6 (transcription elongation factor Spt6)
- pfd2 (prefoldin subunit 2)
- tea1 (cell end marker Tea1)
- gem8 (protein gem8)
- med7 (mediator complex subunit Med7)
- sfh1 (RSC complex subunit Sfh1)
- pht1 (histone H2A.Z-like protein Pht1)
- cns1 (HSP chaperone complex subunit Cns1)
- mto1 (gamma tubulin complex linker Mto1)
- tfg1 (transcription factor TFIIF complex alpha subunit Tfg1)
- rpb7 (DNA-directed RNA polymerase II subunit Rpb7)
- mcs2 (transcription factor TFIIH complex cyclin Mcs2)
- nda3 (beta-1 tubulin)
- SPOM_SPCC18.17C (proteasome non-ATPase regulatory subunit)
- ria1 (GTPase Ria1)
- tip1 (CLIP170 family protein Tip1)
- rsd1 (RNA-binding protein Rsd1)
- rpb8 (DNA-directed RNA polymerase subunit Rpb8)
- pfd3 (prefoldin subunit Pfd3)
- alp5 (chromatin-remodeling complex subunit Arp4)
- mss116 (ATP-dependent RNA helicase Mss116)
- ccq1 (shelterin complex HEAT repeat subunit Ccq1)
- rpl3702 (60S ribosomal protein eL37)
- SPOM_SPBC557.05 (arrestin, meiosis specific)
- asf1 (histone H3-H4 chaperone Asf1)
- prp4 (serine/threonine protein kinase Prp4)
- mto2 (gamma tubulin complex linker Mto2)
- vps71 (Swr1 complex histone chaperone module subunit Vps71)
- cul4 (CLRC complex subunit, cullin 4)
- amo1 (nuclear rim protein Amo1)
- cph1 (Clr6 histone deacetylase-associated PHD protein-1 Cph1)
- fcp1 (RNA polymerase II CTD phosphatase Fcp1)
- mug33 (protein mug33)
- med9 (protein Med9)
- rpb3 (DNA-directed RNA polymerase II core subunit Rpb3)
- pof10 (F-box/WD repeat protein Pof10)
- ers1 (RNA-silencing factor Ers1)
- gtb1 (gamma-tubulin)
- nht1 (Ino80 complex HMG box subunit Nht1)
- pmc4 (mediator complex subunit Med4)
- plp1 (thioredoxin domain-containing protein)
- rsc7 (RSC complex subunit Rsc7)
- tea2 (kinesin family plus-end directed microtubule motor Tea2)
- sep1 (DNA-binding forkhead transcription factor Sep1)
- alp11 (tubulin-specific chaperone cofactor B)
- moe1 (translation initiation factor eIF3d)
- snf21 (RSC-type complex ATPase Snf21)
- dcr1 (dicer)
- stc1 (CLRC complex-Argonaute linker protein Stc1)
- alp21 (tubulin-specific chaperone cofactor E)
- srb6 (mediator complex subunit Med22)
- yip3 (Rab GTPase-binding protein)
- cgr1 (CGR1 family ribosome biogenesis protein)
- yaf9 (NuA4 and Swr1 complex YEATS family subunit Yaf9)
- prp16 (ATP-dependent RNA helicase Prp16)
- rsp1 (random septum position protein, DNAJ domain protein Rsp1)
- spf30 (splicing factor Spf30)
- srb7 (mediator complex subunit Med21)
- alp14 (microtubule polymerase alp14)
- dph3 (diphthamide biosynthesis protein Dph3)
- klp8 (kinesin-like protein Klp8)
- med31 (mediator complex subunit Med31)
- mrp1 (ncRNA)

Phenotype: curved vegetative cell
A cell morphology phenotype observed in the vegetative growth phase of the life cycle in which a cell is curved along the long axis. In a curved cell, the long axis follows a smooth bend rather than a straight line.
Identifier: FYPO:0000016
Synonyms: cell morphology, curved; comma-shaped cell; curved cell; curved cell during vegetative growth
Parent terms: is a abnormal vegetative cell shape
Child terms with annotated genes: viable curved vegetative cell (72); inviable curved vegetative cell (38); curved cell during recovery from stationary phase (2); curved elongated vegetative cell (50)
